Organism: Xenopus tropicalis
Source: Gene Ontology annotations
Aspect: biological process
Evidence codes: IBA biological aspect of ancestor; IEA electronic annotation; ISS sequence or structural similarity

Genes annotated directly (3):
- morn4 (MORN repeat containing 4): involved in, IBA
- sarm1 (sterile alpha and TIR motif containing 1): acts upstream of or within, IEA
- flrt3 (fibronectin leucine rich transmembrane protein 3): acts upstream of or within, ISS

Further genes annotated to more specific terms (1):
cspg5

GO term: response to axon injury
Any process that results in a change in state or activity of a cell or an organism (in terms of movement, secretion, enzyme production, gene expression, etc.) as a result of an axon injury stimulus.
Identifier: GO:0048678
Parent terms: is a response to wounding
Child terms with annotated genes: axon regeneration (1)
